Organism: Rattus norvegicus
Source: Rat Genome Database disease ontology annotations
Evidence codes: ISO sequence orthology

Genes annotated directly (1):
- Stat3 (signal transducer and activator of transcription 3): ISO from ClinVar PMID:24797340

Disease: follicular dendritic cell sarcoma
A dendritic cell sarcoma cancer that effects the follicular dendritic cells.
Identifier: DOID:6262
Synonyms: follicular dendritic cell tumour
Parent terms: is a malignant histiocytic disease; is a dendritic cell sarcoma; is a leukocyte disease
